Organism: Homo sapiens
Source: Enrichr library DisGeNET
Set type: genes associated with a disease
Resource: https://www.disgenet.org

Genes (21):
PRRT2, ACTB, KMT2B, COL6A3, ATP1A3, CHRNA4, TH, DLAT, SLC30A10, SCP2, TOR1A, GCH1, PNKD, ANO3, CIZ1, CYP2D6, SERAC1, CACNA1B, THAP1, GNAL, PRKRA

Set: Dystonia, Paroxysmal
